protein deglycosylation (GO:0006517)
Drosophila melanogaster, FlyEnrichr library GO Biological Process 2018

Set type: genes annotated to a Gene Ontology biological process

Genes (16):
- alpha-Man-IIa (alpha-Mannosidase class II a)
- alpha-Man-IIb (alpha-Mannosidase class II b)
- CG10474 (uncharacterized protein)
- CG1827 (uncharacterized protein)
- CG4372 (uncharacterized protein)
- ENGase (Endo-beta-N-acetylglucosaminidase)
- fdl (fused lobes)
- Hexo1 (Hexosaminidase 1)
- LManI (Lysosomal alpha-mannosidase I)
- LManII (Lysosomal alpha-mannosidase II)
- LManIII (Lysosomal alpha-mannosidase III)
- LManIV (Lysosomal alpha-mannosidase IV)
- LManV (Lysosomal alpha-mannosidase V)
- LManVI (Lysosomal alpha-mannosidase VI)
- ninaA (neither inactivation nor afterpotential A)
- Pngl (PNGase-like)
